Organism: Saccharomyces cerevisiae S288C
Source: Gene Ontology annotations
Aspect: biological process
Evidence codes: IDA direct assay

Genes annotated directly (3):
- GSH1 (glutamate--cysteine ligase): involved in, IDA PMID:10921921
- MET30 (ubiquitin-binding SDF ubiquitin ligase complex subunit MET30): involved in, IDA PMID:15689486
- MET4 (Met4p): involved in, IDA PMID:15689486

Further genes annotated to more specific terms (3):
CDC48, CUP1-1, CUP1-2

GO term: response to cadmium ion
Any process that results in a change in state or activity of a cell or an organism (in terms of movement, secretion, enzyme production, gene expression, etc.) as a result of a cadmium (Cd) ion stimulus.
Identifier: GO:0046686
Synonyms: response to cadmium
Parent terms: is a response to metal ion
Child terms with annotated genes: cellular response to cadmium ion (1); stress response to cadmium ion (2)
